Organism: Homo sapiens
Source: Harmonizome dataset GDSC Cell Line Gene Expression Profiles
Set type: cell line
Association: gene-cell line associations by differential expression of gene across cell lines
Measurement: gene expression by microarray

High expression (264):
MAPK3, ASAP3, CLCN1, TAGLN2, MARK2, ANKRD13C-DT, SREBF2, PPP4C, SRD5A1, DHCR24, MELK, ISLR, ARF5, COG4, DAP, NSDHL, OAZ3, YBX2, MAP3K6, PKMYT1, CD14, KRT6B, BCL7C, PLK1, TAF6,
ASF1B, GPSM2, CHMP1A, PHACTR4, RARRES1, IMPDH1, MON1B, TCN1, SUN2, SF3B3, ABCF3, PIK3R3, EFNA4, ATP6V0D1, CLEC7A, MTRR, NOTCH3, RNPEP, SHB, STX10, GIPC1, PSRC1, DCAF11, PSMB2, UBAP1,
RNF40, CELSR2, PRKACA, GNB2, STIL, RUSC1, WWP2, NMB, HDGF, BCL3, SLC39A2, MUC1, GSPT1, CASZ1, PI3, PAQR4, RHOC, ATP6V0C, STRN4, AP1B1, SFT2D2, ELOVL1, RER1, AZGP1, POT1,
TAP2, AKR7A2, EIF2AK1, AP2M1, GCHFR, MSRB2, POU2F3, CALML5, MAPKAPK2, CEP70, KRT16, COQ8B, LYPLA2, FHOD1, ZMYND11, MFSD1, FANCG, APOL6, DNM2, HES2, FUT2, PEF1, FKBP8, MAP7D1, ELMO3,
ADAT1, SLC25A51, SSBP3, ZBTB7B, VWA1, TLR5, CLMN, APH1A, MFN2, MTHFSD, PDK3, MEAK7, DCTPP1, TNFRSF11A, PSORS1C2, CRABP2, KPNA6, MYCBP, EMP2, SIGMAR1, DHDDS, NFYC, INTS1, PDZK1IP1, ATP13A2,
EDN2, PLA2G2A, ARHGEF10L, SV2C, TECR, MVD, LRRC8B, PTPRF, LYPD3, URGCP, SIM1, LAD1, KRT9, CARHSP1, SERPINB4, NBL1, MYBL2, NADK, GNE, ZP4, VTCN1, PMF1, ART3, TAOK2, SH3BP1,
MRTFB, DHCR7, LDLRAP1, GSS, TMEM51, ALPL, TSEN34, S100A8, MR1, SUMO3, S100A7, CALHM2, PLEKHA6, PIAS3, CLDN8, GABRA1, CNOT1, TSPO, WDHD1, SMG7, CEP72, TENT4A, LSM4, CALB2, SLC16A8,
KIF2C, APRT, RPS6KA1, SERPINB3, CEPT1, MC1R, UBE3C, ECE1, NDRG2, OR10H2, STX12, KIF4A, INPP5J, PHGDH, PRRG2, GPX1, PLEKHF1, NENF, FBXO2, MARCO, LARP4B, ARHGAP35, PIGV, CLCC1, CRYBB2,
CLN3, CYP7B1, TACR3, KCTD5, PLPPR2, LRP10, EXOC3, PARN, RACGAP1, VPS50, HECTD3, PEX14, CX3CL1, AP1G1, DROSHA, RSPH6A, FOXM1, PTBP3, B3GALT4, PIEZO1, ADCY3, OXCT1, B4GALT1, STEAP4, TCF25,
MARCHF6, AGO1, SH3BGRL3, TNFSF10, MINDY1, TDRD1, EPS15P1, SDHA, KPNA1, CAPZB, SUSD4, CP, ACTL7A, NOD1, TTLL7, ZBTB5, HMGN2, TNFAIP2, RAB1B, CASP9, SHCBP1, ZNF148, ADAR, CAB39L, BANP,
ZMYM4, HDHD3, PIGT, SERPINA3, GPAA1, CDC20, ICMT, CCNF, RPRD2, S100A9, FASTK, SLC25A1, PRKAA1, CDIPT

Low expression (328):
FNTA, RXYLT1, ZKSCAN4, CNOT7, SPATA7, AGPAT5, RPGR, PIKFYVE, MED14, SLC25A6, EIF3F, RNF113A, RPS13, CROT, UBL3, EIF3M, KALRN, BTF3, POLB, RPL23, PSMA1, NAP1L1, AP3M2, VDAC3, PGRMC2,
XRCC4, WRN, NSMAF, RPS6KB1, EP400, CEP290, GOLGA7, PDCD2, RACK1, AP2B1, FYN, PPWD1, RPS28, SNRPB2, GDF15, XPO7, YIPF5, PCM1, CCT2, CLASP2, SIRT1, PQBP1, SCAF8, LIPT1, MAK16,
RPL6, LEPROTL1, TPRKB, LIN7C, OSGEPL1, LOC642236, UTP3, IKBKB, RPL19, SGCB, DDX42, RDH14, DCTN6, VDAC2, DHX40, ZNF222, COX11, ZNF195, UTP18, TMEM131, ARL5A, PSG1, UFM1, LIAS, DNAJC24,
HARS1, RPS23, GRK5, DIS3, PROS1, UXT, RPL9, ATP5PF, TTLL3, RPL4, RANBP2, SARAF, FAM8A1, NACA, BIN3, SLA, TAF1A, CCNT2, RPL38, RSAD1, CCT8, ENTPD4, FRG1, ZFC3H1, ASH2L,
MTMR9, ARMC9, F9, ZNF79, FZD3, MED13, HMBOX1, ZSCAN26, HNRNPA0, SUPV3L1, RNF25, RRP8, CLK1, FUT8, DET1, DDHD2, TAF9, GAMT, SCRN3, DYNC1LI1, YTHDC2, SMARCA5, NCBP2, AHCY, ZNHIT3,
FBXO38, APPBP2, AFG2B, ZNF277, FLT1, E2F5, RPS24, ZDHHC17, CTR9, CAPRIN2, MRPS30, BRAP, PFDN4, KLF2, RPS3A, EIF2B1, CDK7, CCDC25, BNIP3L, USP6, KIF13B, SMARCE1, CCNG1, ATP6V1B2, SOX2,
POM121, TASP1, CNPY2, RPL31, MTHFS, UXS1, MST1, KAT6A, CAMLG, CHMP6, SEC14L5, RP2, NPM1, ANAPC10, LARP4, TAF1D, CCDC59, HSPA13, ATRN, MICOS10P1, RWDD1, UBXN8, SLC39A14, PIP4K2B, SPAST,
PTRH2, MKRN2, FRYL, PCMTD2, PPP2R2A, NOAZFP, NOL7, GTF2F1, PIK3C2A, PRKAB1, NSA2, ZNF337, HSD17B8, PFDN5, HSPA9, BCLAF1, NEU3, OSBPL8, TAF1B, KRR1, ATG12, DYNC2LI1, DNAJC10, ODAD2, METAP2,
FAF2, ZNF266, SUV39H2, RPS25, HOXD4, BECN1, ZNF175, ARIH1, ZNF510, BNIP1, LSM1, DPP8, UBE2B, HSPD1, RAD17, STXBP6, TIMM23, APC, SLC3A1, WDR33, ZNF235, EEF1B2, RPL17, NAT10, RPS17,
ATP9B, KCTD9, LRP5L, RBM3, CPQ, IFT20, BLMH, NDUFA8, ITM2C, IFFO1, EEF2, ZFP30, MIS12, ERBB4, PIGH, WDR19, USP13, ZNF614, THAP1, RPS7, SRSF6, ANKRA2, FICD, OGA, GLRX3,
CUZD1, CD81, CBX4, SFXN1, INPP5E, UFL1, AGGF1, CCNH, ZFYVE9, TBCA, GAB2, RPS14, VPS13A, PEX1, RPL29, TRIM52, RAN, CCT4, FOXF1, LTN1, ABCC4, GPKOW, STXBP5L, ECI2, SLC35F2,
SIM2, EIF2S2, CSGALNACT2, TSPYL4, FBXW2, CDKN1C, UQCR11, ATXN2, NGDN, AASS, GTF2E2, COPS2, MORC3, R3HCC1, TPK1, BRF2, API5, DAPK3, PLPBP, DYNC2H1, CAMK2B, ZDHHC4, PTPN4, NDUFAF1, TRPA1,
RPL10A, RFX7, STX8, NLGN1, KAT5, EVI5, ECD, RFPL3S, SERINC1, IFNA2, USH2A, PPIP5K2, GTF2B, MED7, HIGD2A, DNAJB14, MAP3K7, PMS1, NARS2, CEP112, FIP1L1, NR2C1, NSG1, CWC25, SCAF11,
ZNF177, ACADSB, ADARB1

Gene set: HCC70
disease: primary ductal carcinoma (Cell Line Ontology, CLO_0003658)
